# NONMMUG037051

Organism: Mus musculus
Source: miEAA, NPInter precursor

microRNAs (2):
mmu-mir-212, mmu-mir-132
